# G-protein coupled serotonin receptor activity (GO:0004993)

Organism: Caenorhabditis elegans
Source: WormEnrichr library GO Molecular Function AutoRIF Predicted zscore
Set type: genes predicted for the term from their co-expression with genes already linked to it

Genes (200):
abts-3, acy-2, aexr-3, amt-3, apt-9, arcp-1, arrd-6, C03H5.6, C26D10.6, C34B4.3, cab-1, cah-2, cah-6, cal-4, cat-1, cdka-1, cest-19, cha-1, cho-1, ckr-1, ckr-2, clh-2, cmk-1, cpna-5, crf-1,
daf-37, daf-5, dgk-5, DH11.5, dmsr-1, dmsr-5, dmsr-8, dop-1, dop-2, dop-3, dop-5, drn-1, dyn-1, eat-4, egl-21, egl-36, egl-47, exp-2, F10E7.9, F19C6.3, F20A1.4, F20D6.8, F21D12.3, F25E5.16, F28E10.1,
F32B5.7, F54C9.7, F54G2.1, flp-1, flp-14, flp-18, flp-19, flp-5, flp-7, flp-9, frm-8, frpr-2, frpr-5, frpr-9, gar-1, gar-2, gbb-1, gbb-2, glb-23, glb-24, glb-25, glc-3, glr-5, gpa-7, gpcp-1,
H01G02.3, H10E21.5, ida-1, ilcr-1, jip-1, jnk-1, K02F2.5, K09E4.4, kcc-2, kcnl-1, kcnl-2, kcnl-3, kcnl-4, kin-1, kvs-1, kvs-3, lgc-38, lgc-39, lgc-41, lgc-56, lgc-57, lgc-58, lge-1, lite-1, lron-5,
madd-4, marc-5, mec-1, mec-18, mfsd-6, mgl-3, mpz-1, nanp-1, nca-2, ncx-4, nep-11, nep-21, nep-26, nlp-1, nlp-13, nlp-14, nlp-18, nlp-8, nlp-99, npr-10, npr-16, npr-18, npr-2, npr-25, npr-27,
npr-28, npr-29, npr-3, npr-43, npr-7, nrsn-1, nrx-1, nssp-70, nssp-80, pde-1, pde-3, pde-4, pdf-1, pdfr-1, pgal-1, pghm-1, plc-1, pll-1, prhg-1, ptl-1, qui-1, rab-3, rbf-1, rga-6, rgs-6,
rimb-1, sbt-1, scd-2, seb-3, ser-2, shl-1, shw-1, sipa-1, slo-2, snet-1, snn-1, snt-3, snt-4, srsy-2, ssr-2, sto-6, sue-1, sul-2, syd-1, T07F12.4, T10G3.8, T12A7.2, T27A10.2, T28D6.5, tag-180,
tbc-8, tom-1, trk-1, trp-2, twk-17, tyra-3, unc-10, unc-103, unc-104, unc-13, unc-18, unc-2, unc-25, unc-41, unc-58, unc-7, unc-77, unc-79, unc-80, unc-9, VM106R.1, W05F2.7, W05H12.1, ZC581.9, zig-5
